Organism: Aspergillus nidulans FGSC A4
Source: Gene Ontology annotations
Aspect: molecular function
Evidence codes: IEA electronic annotation

Genes annotated directly (1):
- ANIA_02766 (1-phosphatidylinositol-4-phosphate 5-kinase): enables, IEA

GO term: 1-phosphatidylinositol-3-phosphate 4-kinase activity
Catalysis of the reaction: a 1-phosphatidyl-1D-myo-inositol 3-phosphate + ATP = a 1-phosphatidyl-1D-myo-inositol 3,4-bisphosphate + ADP + H+.
Identifier: GO:0052811
Synonyms: phosphatidylinositol 3-phosphate 4-kinase activity
Parent terms: is a phosphatidylinositol kinase activity
